congenital stationary night blindness 1H
Homo sapiens, Rat Genome Database disease ontology annotations

A congenital stationary night blindness characterized by autosomal recessive inheritance that has material basis in homozygous or compound heterozygous mutation in the GNB3 gene on chromosome 12p13.

Identifier: DOID:0110866
Synonyms: congenital stationary night blindness type 1H; CSNB1H
Parent terms: is a congenital stationary night blindness; is a autosomal recessive disease
Evidence codes: IAGP association of genotype and phenotype

Genes annotated directly (1):
- GNB3 (G protein subunit beta 3): IAGP from ClinVar; IAGP from ClinVar PMID:28492532 | susceptibility, IAGP from OMIM
